PD228549
Homo sapiens, Probes & Drugs

Targets (4):
- HTT (huntingtin): biochemical pActivity 4.9
- LMNA (lamin A/C): biochemical pActivity 4.75
- MAPT (microtubule associated protein tau): biochemical pActivity 4.4
- RORC (RAR related orphan receptor C): biochemical pActivity 6.0
